Organism: Mus musculus
Source: Enrichr library TargetScan microRNA 2017
Set type: predicted targets of a microRNA
Resource: http://www.targetscan.org/

Genes (1485):
Ptprt, Dtx3l, Rftn2, Slc17a6, Dok6, MFSD4B, Galnt3, Sh3d19, Ndc1, Mtmr9, Cnr1, Grm1, Abcc4, Sec23a, Gp5, Saxo6, Sec63, Socs4, Lratd1, Prr11, Tnni1, Unc13c, Rc3h1, Limch1, Otogl,
Nrip3, Prom2, Slc20a2, Ammecr1, Psmd7, Tor1aip2, Zfp217, Shc3, Lsamp, Tlcd3a, Eif2a, Bpgm, Srd5a3, Tmem218, Pigs, Lix1, Papolb, Cabp7, Gramd1c, Luc7l3, Mga, Dgkq, Zfp329, Tnfsf10, Mmp13,
Adamtsl3, Cd164, Emc9, Vapb, Muc4, Tsnax, Ttpal, Shroom3, Ulk1, Fbxo30, Brip1, Tpt1, Sema5b, Cerk, Acvr1c, Flrt2, Xkr4, Bcor, Cpne3, Ceacam19, Eif1ad, Mypop, Tmtc3, Ptprd, Opcml,
Fbxo45, Fam204a, Zfp711, C16ORF45, Cltc, Btbd2, Slco5a1, Vdr, Maf, Galnt2, Gdap1, Eya4, Cyria, Prss56, Gca, Arpp19, Plekhh1, Grap2, Bcl2l11, Mdga2, Herc4, Pcdha11, Chst11, Nipal3, Dmc1,
Cacnb4, Arl5a, Prrc2c, Pik3cd, Zwilch, Parva, ZNF780B, Hipk1, Kcna4, Peli3, Rhobtb3, Slc6a6, Zfp146, Ptprr, Foxp1, Zfp521, Pdpk1, Kif3b, Prkd3, Papolg, Lnx2, Rspo3, Cep20, Arhgef6, Tpk1,
Six4, Gpr55, Hint3, Abtb1, Smad5, Bend7, Mims1, Znrf1, Camk2d, Ptgfr, Mme, Treml4, Slc24a2, Popdc1, Ltbp2, Arl16, Helz2, Spaca3, Mtmr6, Lmod3, Bcl2, Setbp1, Antxr2, Il17f, Mta2,
Unc119b, Mknk1, Bclaf3, Lpl, Tmed3, Nod2, Vgll3, Asah1, Stard13, Fnip1, C14ORF28, Slc5a12, Rbm12, Sec14l3, Mtf1, Il6st, Rapgef4, Pla2g12a, Adcy9, Calcr, Dcaf10, Adgra1, Arhgap26, Prkacb, Vcan,
Cilk1, SSX2B, Pik3r1, Cav1, Ubl3, Mef2a, Clba1, Sptlc1, Ccer1, Bmpr2, Dnajb7, Lepr, Dcc, Kif5a, Pcdha6, Frmpd4, Lrch1, Shb, Onecut2, Rpap2, Sri, Thrb, H1f7, A1cf, Zxdb,
Nexmif, Samd5, Fhod3, Prdm2, C9orf72, Foxc1, Kcna1, Spopl, Kcnj14, Sema3a, Col4a3, Cripto, Emp1, Ankrd50, Elavl3, Cdh11, Mrpl19, Stxbp5l, Wasf2, Cast, Vps36, Tspyl5, Fstl5, Dcun1d4, Fndc3a,
Zfp36l1, Rgs12, Rabep2, Tmem266, St18, Paqr8, Mrgprx2, Micu3, Zbed4, Bmp3, Ehhadh, Prlr, Rs1, Phactr2, Fam120c, Camsap2, Pcdh17, Pi4kb, Jak1, Arhgap32, Pcdh10, Abca1, Mmp20, Sema3c, Pou2f1,
Pcnp, Adgrg6, Megf10, Insr, Ksr2, Wipf2, Pax8, Ss18l1, Creb3l2, Fgf11, Dusp22, Edar, Mettl15, Trhde, Cep135, Nde1, Gria4, C5ORF63, Fbxo28, Dcx, Kcnj2, Dcaf12l2, Rnf11, Kng1, Pfkfb2,
Gsg1l, Irak1, Rbm48, Tg, C15ORF38-AP3S2, Arhgap35, Slc2a13, Hmgxb4, Pcdhac2, Aacs, Plekhb2, Bmpr1b, Gfer, Agbl4, Ncam2, Smyd4, Eid1, Spdya, Kitl, Rap1gap, Tmem26, C17ORF102, D630045J12Rik, Nlgn3, Tbl1xr1,
Zfp704, Pde4a, Cfd, Fhip2a, Sepsecs, Pik3ap1, Kcnh1, Cfap97, Neurod2, Agbl5, Mef2c, Thbs2, Erc2, Slc30a10, Kat14, Clec5a, Klf1, TCEAL4, Wasl, Brd4, Map7, Rnf111, Pgap1, Zhx1, Ranbp17,
Rassf10, Nek11, Pgm2, Xk, Bbof1, Slc35f1, Zfp24, Usf3, Tspoap1, Gk5, P2ry12, Eif5a2, Itga7, Shank2, CXORF36, Prdm9, Arb2a, Ciao1, TTC30A, C1ORF21, Tmod2, Ubxn2b, Cenpp, Ankrd33b, KIAA1324L,
Gabra1, Polr1a, Acly, Nek6, DDTL, Slc23a1, Alg10, Stim2, Ak2, Rasal2, Cpsf6, Mylk4, Hoxd8, Ddx3x, Mkx, Gfra1, Kcns1, Foxo3, Bnc2, Eif4enif1, Tspan3, Bcl11a, Klf7, Srpk2, Cdc50a,
Tmem167, Rbmxl1, Srsf2, Pla2g4f, Ice1, Emp2, Fgf7, Tenm4, Kcnj5, Snx13, Pax6, Fndc3b, Unc5a, Fam169a, Gabrg1, Canx, C10ORF99, Neurod1, Plag1, Msn, Itga1, Macc1, Klhl5, Fgd1, Dlgap1,
Gja3, Naa38, Dnal1, Gdap2, RNASE2, Rnf138, Tmed5, Cyp1b1, Lcor, Mthfd1l, Agfg1, Kdelr2, Akap7, Kctd21, Synpo, Plaat3, Gdi2, Abcd2, Orc2, KIAA0825, Prkcq, Wbp2nl, Smc2, Tshz2, C11ORF63,
Insyn2a, Cnp, Olfm3, Lonp2, Tnks, PIH1D3, Kif1b, Glra3, Usp51, Stap1, Lrp6, Rab33a, Fam13b, Ect2, Sh3tc2, Baz2b, Pard3b, Gins3, Scyl3, Slc11a2, Tm6sf1, Phldb2, Elf1, Tmem53, Zfyve16,
KIAA1324, Cyld, Klhl28, Arhgef12, Ccnjl, Niban1, Lin7c, Cab39, Ythdf2, Otor, Rmnd5a, Insig2, Slitrk4, Sorcs3, Dnajc18, Aak1, P2ry1, Ccdc85a, Map4k3, Nek1, Kctd16, Chek1, C11ORF57, Mbnl1, Pacsin1,
Lrrc31, Mier1, Taf9b, Ncam1, Ccl22, Ufm1, Lims1, Col18a1, Fzd5, Mia3, Synpo2, Syt12, C8ORF59, Scrn1, Nup160, Zdhhc22, HLA-DOA, Tbc1d5, Gng5, Ankrd12, Dock8, Btbd3, Otub1, Pla2r1, Myo9a,
Pdxdc1, Mctp1, Pigr, Acsl5, Fcrla, Fcrl1, Plpp3, Dram1, Cct2, Add2, Rnf169, Ndfip2, Cdadc1, Dpy19l3, Lzts1, Mtarc1, Psme4, Ezr, Mical3, Spock1, Pcdha2, Dact1, Pirt, Rnf149, Ercc8, Mtmr7,
Tfap2b, Smarcc2, Arl13a, Rnf6, Mmp8, Mkln1, Ube3c, Piga, ZFY, Tomm5, Ttc19, Iglon5, Synpr, Inhba, Arhgap28, Prpf38a, Pdgfd, Golm2, Pdhx, Ret, Usp12, Chsy1, Slc22a17, Asb1, Pten,
Stimate, Kbtbd4, Ufsp2, Hmg20a, Ubash3b, Vamp7, Vps53, Nudcd1, Frem2, Crppa, Itgb3, Crebrf, Braf, Exoc2, Rasa3, CCL13, Csf2rb, Pou4f1, Dnm3, Dhx9, Zfp46, Nudcd3, Tprg1l, Dusp16, Plekhg7-ps1,
Pld1, Hecw1, Agfg2, Ptar1, Cep57, ZNF483, Gpx8, Pdcl, Hoxc8, Fam13a, Tmem106c, Erich6b, Myo3b, Eea1, Adamts19, Mpp7, Ssr1, Erp44, Zfp592, Tmem97, Fgd6, Pclaf, Pacrg, SSX2, Pcdha8,
Ngb, Nin, Sstr1, Prdm10, Eda, Elavl2, Atxn7l3b, G2e3, Dlg2, Kalrn, Jade1, Sc5d, Mab21l3, Yap1, Polr2f, Fam107b, Lsmem2, Cldn20, Hhla1, Ctnnd2, Taok1, Selenof, Acod1, Bclaf1, Wdr82,
Cxcr5, Ankmy2, Ino80d, Ski, Amigo3, Cep44, Scn2b, Lamp2, Sh2b3, Rtcb, Mob3b, Nr1d2, Gucy1a1, Unc45a, Map3k6, Adra1d, Prrg2, Tlr7, Cops2, Irs1, Mettl25, Sorcs1, Saxo2, Zc3hav1, Seh1l,
Rcor1, Ntrk3, Phtf2, Rab31, Greb1, Tmem255a, Asb11, Pitx2, Trim44, Thumpd1, Nsd2, Zfp697, Matn3, Rbm7, Ddx3y, KIAA0368, Rabgef1, Setd7, Fermt2, Cpeb4, Rprd2, Ccdc93, Pcdhac1, Cd8a, Ccsap,
Sestd1, Gnai3, 2900026A02Rik, Ireb2, Snca, Nudt19, Robo2, Taf1b, Mon2, Cdh5, Colq, Arhgef33, Pcdh15, Smoc2, Pcdha12, Dpy19l4, Mxi1, Csrnp3, Itga9, Zfp652, St8sia4, Cul3, Glcci1, Lrrc8b, Pcdha1,
Sim1, Papola, Ltv1, Camta1, Hspa13, Adar, Nsrp1, Ahi1, Nhej1, Sdk2, Fam89b, Dzip3, Ccpg1, Ak1, Slc6a7, Rsrp1, Adamts3, Pcdh11x, Tenm2, Osbp, Camk2b, Phf21a, Nop2, Neto1, Ipo11,
Cep68, Il18r1, Tmem67, Hoxc9, Lgi2, Slc44a1, Zfp618, C18ORF54, Bltp3a, Poli, Enpp5, Cebpg, Bloc1s6, Cped1, Fkbp14, Atp6v1c1, Tmem132b, Polm, Dlgap2, Catspere1, Anapc16, Kbtbd12, Syn3, Phf20l1, Srrm4,
OR11A1, Slc26a4, Gmnc, Chfr, Elk3, Tasor2, Lrat, Fkrp, Slc35b2, RBM23, Dgkg, Oxgr1, Bicd2, Neto2, Cdk14, Cradd, F8, Acot12, Stx17, Sema3d, Cxcr6, Kctd18, Tnfsf15, Fyttd1, Macrod2,
EYS, Zik1, Celf1, Naa40, Phip, Rab8b, Epg5, Ift80, Eif5, Csmd1, Kpna4, TPD52L3, Ntrk2, Prrx1, Gigyf2, Ttc33, Ints6, Slc22a5, Rbm18, Plekhm3, Zfp667, Enpp4, Slc12a1, Tmem71, Ost4,
Gnptab, Hivep1, Lmnb2, Sbspon, Nsun4, Zfp148, Tnpo2, Nrxn1, Stau2, Trim9, KIAA1211, Cdon, Vps26c, Btf3l4, Pdzd2, Mapt, Dennd5b, Rorb, Kifap3, Cttnbp2, Srsf1, Ppil4, Kras, Ap1s2, Atr,
Zswim2, Atrx, Gpr158, C1qtnf7, Zbtb1, Zc3h12b, Mfsd8, Ranbp2, Sco1, Creb5, Hdx, Rbms1, Qki, Ptger2, Crlf3, Zfp654, Irf4, Slc12a3, Tial1, Psmb2, Zfp422, Azin1, Ank3, Stam, Tnk1,
C2ORF42, SPACA5B, Arsa, Pcdha7, Zic2, C5ORF24, Dach1, Klhl32, Celf2, Tmc8, Cav3, Lcmt2, Galnt13, Mgrn1, Tmem106b, Slc1a2, Elovl5, Vps37a, Tmem121b, Tmcc1, Brinp1, Klhl1, St7l, Msrb3, Brap,
Elfn1, Wnk3, Mpzl1, Mboat7, Trmt9b, Snrnp48, Arhgap36, Pik3ca, Ahrr, Sel1l, C8ORF48, Ppm1b, Zfp185, Emx2, Nkiras2, Usp31, Kcnk10, Gls, Tmprss11b, Lgalsl, Scai, Nr2e1, Zfyve1, Pfdn4, Iqgap1,
Clstn2, Pdzrn3, Ajap1, Cyth4, Atosb, Tmem64, H3f3a, Utrn, Gulp1, Tmem200b, Fam53b, Elovl7, Cdcp1, Snx21, Cav2, Adnp, Psip1, C5ORF64, Dnajc12, Stac2, Eif4e3, Sf3a3, Ubl4a, Zcchc3, Rbm47,
Reps2, Snrnp27, Clcn4, Dctd, Dmrt1, Casq1, Rad21, Rnf170, Spaca5, Gprc5b, Dsc2, Pcdha5, Eps15, Cald1, Ipo9, Nr1i2, Agmo, Syt2, Atxn1, Zbtb21, Cdk13, Nudt10, Usp25, Pgm2l1, Pja2,
Sft2d3, Mmp14, Golph3l, Rspo1, Chuk, Igf1r, Mbnl3, Egflam, Xpo7, S1pr3, Ell2, Dnajb12, Polr3g, Chd6, Ildr2, Cyyr1, C16ORF52, Cmtm4, Fam135b, Phkg2, Cdc73, Myom3, Chl1, Tspan9, Ednra,
Npat, Gria3, Mmd2, Tbc1d19, Dido1, Mbd1, C18ORF25, Gse1, Hoxa3, Raver2, Cenpa, Pik3c2a, Foxr2, St13, Shisa9, Naa11, Naa20, Farp1, Tmem95, Igsf11, Syt7, Pura, Sim2, Nr3c2, Mdfic,
Mthfr, Grin2a, Smg1, Ulk2, Emb, Ppp1cb, Ago3, Ralgps1, Cdh6, Ube2g2, Cxcl12, Triobp, C1ORF27, Dnajc24, Adamts18, Lama1, Cep170, Nap1l1, Exd2, Lrrc19, Nrip1, Ccn2, Fam110b, Mbtps2, Krr1,
Alg3, Minar1, Ddn, Col4a4, Atp2a3, Pcdha9, Amotl1, Yaf2, HRASLS2, KRTAP20-3, Pi15, Prkar2b, S1pr5, Far1, Cers2, Sgcd, Necab1, Tktl1, Uvrag, Paqr7, Exo5, Fam107a, CES2, Pcdha10, Aga,
Trim58, Map3k11, Rgs21, Topbp1, Ikzf2, Lyrm9, Camk1, Susd2, Pde4d, Hnrnpdl, Mtmr10, Fkbp1b, Vps13c, Noazfp, Tmem47, Plaa, Dnajb9, Spout1, Gimap4, Vps26b, Sh3pxd2a, Fmnl2, Creb1, Acap2, Plcxd3,
Myo5a, Gabpa, Tufm, Bfar, Cldn4, Nus1, Ccdc15, Col10a1, Cdr2l, Csmd2, Adam12, Cntn2, Galnt15, Zdhhc3, Tmprss11e, Ccdc14, Zfp507, Sos1, Spag9, Cops8, Tmem235, Lztfl1, Nhsl1, Ppm1h, Spidr,
Ppcdc, Rpgrip1l, Calm1, Katnal1, Lca5, Slc66a1, Errfi1, Dsp, Pakap, Psma8, Nt5e, Efnb1, Pdzk1, Ptger3, Ina, Unc80, Galnt12, Agmat, Clint1, Sgpp1, Mgat4a, Luzp2, Psma5, Adcy1, Spast,
Zbtb7a, Peli2, Fyb1, Lgals8, Ccn4, Trib2, Rnf43, Pcdha4, Stx12, Pcdhb3, Nr4a3, Heca, Csmd3, Cln6, Map9, Cds1, Fgf5, C5ORF22, Kif20a, Tspan17, H6pd, Kpna1, Cadm2, Golga7b, Ap3s2,
Arhgap18, Zfx, Slc7a11, Megf11, Rnf41, Fscb, Ric8b, Riox2, Wdr37, Cox15, Snph, Cd44, Tsr2, Scn2a, Exoc8, Dclk1, Mid2, Tfec, Pcgf3, Kidins220, Agps, Otulin, Serinc5, Mak16, Mgat4b,
Heph, Pls3, Cbx5, Eml1, Nfasc, Gne, Clrn1, Epm2aip1, Fnbp4, Kcnn3, Cipc, C6ORF201, Slc12a7, Arl2bp, Tox3, Swap70, Gabrb3, Susd5, Zbtb38, Phyh, Sertad2, Mrpl52, Aff3, Clec3a, Golt1b,
Cnksr2, Rasgrp1, Cldn19, KRTAP4-11, Psd4, Map7d2, Idh3a, Rrp15, Lrp1b, Tulp4, Ttn, Wwtr1, Dck, Boll, Mras, Tspan2, Slc7a14, Epb41l5, Gria2, Nup54, Egln3, Ypel5, Plekha6, Rasgrp3, Sh3bp2,
Klf10, Zbtb41, Slc2a12, Tnfrsf9, Got1, Bhlhb9, Gpatch8, Peak1, Cdh2, Sarm1, Pex26, Ano4, Wdfy1, Klhl3, Adcy7, Hdac9, Bcl11b, Myef2, Dna2, Spry3, Galc, Cdk6, Slc26a6, Cul5, Mob1b,
Rad51c, Commd5, Spire1, Gpr107, Gabpb1, Zfp706, Phf19, Rfx6, Egr3, Ptbp3, Apobec4, Mctp2, Orc4, Actc1, Wdr4, Trdmt1, Fpgt, Tgoln2, Abi2, ZNF275, Ubox5, KIAA0040, Serp1, Mcfd2, Bcl2l2,
Chmp4b, Afap1l1, Tent4a, Atp6v0a2, Pyroxd1, Golga3, Gxylt1, Mamstr, Ndp, ZNF25, Mtpn, Adam11, Nptx1, Tjp1, Ssh1, Mex3a, Cpsf2, Mapre2, Otulinl, Pbx3, Sox6, Nxph1, Iqsec1, Atp5pf, Rad51b,
Auh, Ccbe1, Ube2ql1, Gldn, Fut4, Sanbr, Gspt1, Atp2b1, B3galt2, Zfp280d, Bcr, Hsbp1, Patz1, Sv2b, Edaradd, Ldb3, Pmp2, Carhsp1, Wwc2, Itpr2, Med13, Cfi, Irag1, Tub, Srd5a1,
Tgfa, Fut9, Phf24, Ormdl2, Polh, Ago1, Phc3, Pcdha3, C11ORF87, Dpp4, Cavin1, Tram2, Dtwd2, Nav3, Iqce, Aqp4, Tax1bp1, Slamf7, Npas3, Cdc14a, Nkain2, Ralgapb, Atg4a, Lrrc20, Kcne1,
Shoc2, Ssh2, Stxbp4, Hspa2, Gorab, Vgll4, Ing1, Prpf40a, Tmprss11a, Rbbp8, Bean1, Pofut1, Tcf7l2, Apool, Ereg, Pigg, Unc5c, Septin6, Ebf1, Tnpo1, Mgat3, Mtfr1, Arrb1, Metap1, Nub1,
Kcnj11, Ppm1a, Esm1, Slc26a7, Nebl, Nxt2, Hsdl2, Kmt5a, Ppt1, Lat, Cmtm3, Ano5, Kcmf1, Tmem123, Spats2l, Wif1, UTP14C, Rnf180, Armcx3, Wdr33, Slco3a1, Cggbp1, Agpat3, Atp2b2, Tbx15,
Mturn, Nr2c2, Nanp, Gnrhr, St8sia1, Hhip, Clybl, Tgfbr1, Tm9sf3, Mroh9, Lman2l, Wnt16, Gpr173, Nalf2, Cemip, Pcdhb4, Lamc3, Dnmt3a, Pof1b, Galnt1, Syt17, PCDH11Y, Adam19, Il17rd, Atp6v0e,
Ncoa2, Ap1ar, Slc17a9, Suclg2, Zfp14, Yipf5, Psme3, Ero1a, Tead1, Mzt1, Ypel1, Far2, Arid1b, Otud3, Larp4, Trpm7, Synj1, Grip2, Etf1, Lhfpl6, Zbtb24, Srek1ip1, Arrdc3, Slc7a6, Tk2,
Sys1, Slc31a2, Edn3, Pogk, Ablim1, Arhgap42, Cachd1, Fmr1, Cep85l, Pnpla5, Senp2, Krt82, Prrg4, Aifm1, Tmem215, Hltf, Chd7, Zfhx2, Sgsm3, Med12l, Otud4, THAP9, Kdsr, Syncrip, Timp3,
P2rx1, Nodal, Tesmin, Lrrc55, Ano3, Stk39, Acot8, Pabir1, Ldlrad4

Gene list: mmu-miR-675-3p
